# central nervous system morphogenesis

Organism: Drosophila melanogaster
Source: Gene Ontology annotations
Aspect: biological process
Evidence codes: IMP mutant phenotype

The process in which the anatomical structure of the central nervous system is generated and organized. The central nervous system is the core nervous system that serves an integrating and coordinating function. In vertebrates it consists of the brain and spinal cord. In those invertebrates with a central nervous system it typically consists of a brain, cerebral ganglia and a nerve cord.

Genes annotated directly (5):
- C1GalTA (Core 1 Galactosyltransferase A): involved in, IMP PMID:18985719
- Dscam1 (Down syndrome cell adhesion molecule 1): involved in, IMP PMID:17851526
- HSPC300 (Haematopoietic stem/progenitor cell protein 300): involved in, IMP PMID:17894861
- if (inflated): involved in, IMP PMID:24859129
- mys (myospheroid): involved in, IMP PMID:24859129

Further genes annotated to more specific terms (10):
- Dark (Death-associated APAF1-related killer)
- danr (distal antenna-related)
- NT1 (Neurotrophin 1)
- spz5 (spatzle 5)
- spz6 (spatzle 6)
- dan (distal antenna)
- dany (distal antenna-young)
- spz4 (spatzle 4)
- spz3 (spatzle 3)
- spz (spatzle)

Identifier: GO:0021551
Parent terms: is a anatomical structure morphogenesis; part of central nervous system development
Child terms with annotated genes: central nervous system formation (10)
